Disease: syndromic X-linked intellectual disability Najm type
Species: Homo sapiens
Database: GenCC gene-disease validity submissions
Identifier: MONDO:0010417

Genes (1):
- CASK (calcium/calmodulin dependent serine protein kinase): definitive (x-linked, Ambry Genetics); strong (x-linked, Labcorp Genetics (formerly Invitae)) PMID:17287346 PMID:19165920; supportive (x-linked, Orphanet); definitive (x-linked, G2P) PMID:19165920 PMID:19459880
